hexose biosynthetic process
Sus scrofa, Gene Ontology annotations

The chemical reactions and pathways resulting in the formation of hexose, any monosaccharide with a chain of six carbon atoms in the molecule.

Identifier: GO:0019319
Synonyms: hexose anabolism; hexose biosynthesis; hexose formation; hexose synthesis
Parent terms: is a hexose metabolic process; is a monosaccharide biosynthetic process
Child terms with annotated genes: gluconeogenesis (21); fructose biosynthetic process (2)
Aspect: biological process
Evidence codes: IBA biological aspect of ancestor; IEA electronic annotation

Genes annotated directly (1):
- CHST15 (carbohydrate sulfotransferase 15): involved in, IBA; IEA

Further genes annotated to more specific terms (23):
- PC (pyruvate carboxylase)
- PCK1 (phosphoenolpyruvate carboxykinase 1)
- GOT1 (glutamic-oxaloacetic transaminase 1)
- SLC37A4 (solute carrier family 37 member 4)
- G6PC2 (glucose-6-phosphatase catalytic subunit 2)
- RBP4 (retinol binding protein 4)
- FBP2 (fructose-bisphosphatase 2)
- PPARGC1A (PPARG coactivator 1 alpha)
- PGK2 (phosphoglycerate kinase 2)
- MDH2 (malate dehydrogenase 2)
- CRY1 (cryptochrome circadian regulator 1)
- FBP1 (fructose-bisphosphatase 1)
- TPI1 (triosephosphate isomerase 1)
- G6PC3 (glucose-6-phosphatase catalytic subunit 3)
- AKR1B1 (aldo-keto reductase family 1 member B)
- GPI (glucose-6-phosphate isomerase)
- CRTC2 (CREB regulated transcription coactivator 2)
- SLC25A13 (solute carrier family 25 member 13)
- PCK2 (phosphoenolpyruvate carboxykinase 2, mitochondrial)
- PGAM1 (phosphoglycerate mutase 1)
- G6PC1 (glucose-6-phosphatase catalytic subunit 1)
- SORD (sorbitol dehydrogenase)
- PGK1 (phosphoglycerate kinase 1)
